Disease: Language Disorders
Species: Homo sapiens
Database: DisGeNET, curated associations
UMLS: C0023015
Class: Mental or Behavioral Dysfunction

Associated genes (4):
- DRD2 (dopamine receptor D2): score 0.31; CTD; 1 papers
- NR4A2 (nuclear receptor subfamily 4 group A member 2): score 0.31; GENOMICS_ENGLAND; 1 papers
- ANKK1 (ankyrin repeat and kinase domain containing 1): score 0.31; CTD; 1 papers
- PPP2CA (protein phosphatase 2 catalytic subunit alpha): score 0.30; GENOMICS_ENGLAND; 1 papers
